Organism: Arabidopsis thaliana
Source: Gene Ontology annotations
Aspect: biological process
Evidence codes: IBA biological aspect of ancestor; IEA electronic annotation

Genes annotated directly (3):
- NHO1 (Actin-like ATPase superfamily protein): involved in, IBA
- AT3G17770 (Dihydroxyacetone kinase): involved in, IEA
- AT1G48430 (Dihydroxyacetone kinase): involved in, IEA

Further genes annotated to more specific terms (4):
GS1, TIM, SDP6, GPP1

GO term: glycerol metabolic process
The chemical reactions and pathways involving glycerol, 1,2,3-propanetriol, a sweet, hygroscopic, viscous liquid, widely distributed in nature as a constituent of many lipids.
Identifier: GO:0006071
Synonyms: glycerol metabolism
Parent terms: is a carbohydrate metabolic process; is a polyol metabolic process
Child terms with annotated genes: glycerol biosynthetic process (2); glycerol catabolic process (4)
